Organism: Gallus gallus
Source: Gene Ontology annotations
Aspect: molecular function
Evidence codes: IEA electronic annotation

Genes annotated directly (2):
- TAF7 (TATA-box binding protein associated factor 7): enables, IEA
- HNRNPU (heterogeneous nuclear ribonucleoprotein U): enables, IEA

GO term: TFIIH-class transcription factor complex binding
Binding to a general RNA polymerase II transcription factor belonging to the TFIIH complex, one of the factors involved in formation of the preinitiation complex (PIC) by RNA polymerase II.
Identifier: GO:0001097
Synonyms: TFIIH-class transcription factor binding
Parent terms: is a RNA polymerase II general transcription initiation factor binding
